Organism: Homo sapiens
Source: GeneSigDB
Tissue: Kidney
Study organism: Human
Platform: affy_U133A
Source paper: PMID 19843711, TableS21

Genes (1725):
CTNND1, PHACTR1, DAZAP2, HOXD4, COL14A1, UBXN4, PGLS, GADD45B, ARHGAP29, LTB, RCN1, GULP1, TPBG, CDH16, MYL9, ITM2B, KCNIP1, RAD17, NR3C1, CXCL2, C1QTNF3, NUDT4, OTUB2, NEU1, PSMD4,
NDUFAF3, PKD1, PRR16, SQSTM1, TMEM243, ADAM10, PARD3, ACSM2B, PPP6C, SAR1A, DHCR24, ACLY, SFN, FANCF, MYH10, OSBPL7, RBM10, H3-3A, PPIP5K1, STK3, CHRNA4, ITGB5, GGTLC1, MITF, MARS1,
ITGA5, SEC31A, CLCC1, GALNT14, SUSD4, RRAD, PSD3, MYRF, IL1R2, UBR7, PPP2R3A, TNIK, SCYL3, GALNT1, PSMB7, OGT, DALRD3, RECQL, MAPK1IP1L, NIBAN1, PRKD2, HNF1B, TLE1, RALGDS, KCNK3,
SDHC, TSPAN1, SPINT2, ACTB, LBP, FAM114A1, SELENOW, EXTL2, ACP6, GSDME, CCT7, GLG1, RAB31, EYA2, ANK1, DNASE1, COL6A2, TMEM204, CHMP2A, ECI2, BDNF, UPK3BL1, FAM89B, CFHR1, MTSS1,
JAM3, TCEA1, BIN1, GPNMB, ECM2, CYB561, LIMS2, DYSF, AK1, MRPS16, CDK2AP1, IMPDH1, TNFRSF1A, CKAP4, SMAD6, COX7A2, ZNF423, LAMA3, SLIT3, FAM149A, RHOC, SMAD9, ITSN2, USP33, CAMK2N1,
MEOX2, AIFM1, RETREG1, HAS2, ABCA8, MYCBP2, CAPZB, LAP3, PPIB, EMP1, COL5A3, NR1H4, GUK1, FNBP1L, MRPS7, MYH7, TMSB4X, TNFAIP2, MIA2, GSR, LAMC2, RIPK2, CPT1A, PI4K2A, RP11-700P18.1,
FGD6, DOP1B, MDFIC, MOXD1, AL359259.1, KDM5A, AVPI1, BTG1, SCG5, MYO1D, MAGED4, RRAGD, HCLS1, IFITM1, NFATC4, CARD10, AHCYL1, ACVR1B, CADM1, PHGDH, GPX3, PLEKHO1, DSE, PPP1R15A, SCNN1A,
WNT7A, RBKS, NEBL, EFEMP1, EPS8, MZT2A, H4C12, GATA6, COL18A1, SLC2A8, HS1BP3, ABCB1, STK10, GREM2, ATP6V1B2, EPB41L3, CTR9, MGAT5, PLEKHH3, MAZ, VIM, SSH1, ST3GAL5, ZNF281, SVIL,
ITPR1, ZNF195, PSAT1, MTARC2, IFITM2, ST6GAL1, DERA, SLC7A1, ADAM17, OLFML2B, IL10RB, PAPPA2, SRI, CKAP2, PLAU, FGF2, SIRPA, RPS14, CD24P4, TENT5A, PPM1H, COL16A1, CD74, SGCD, NPR1,
GATD3, NBN, DTWD1, HSD11B2, PAX2, CXADR, EIF1, SIRT7, MMP2, ANGPTL2, MBP, TRIOBP, NFIX, FGF6, IRX5, HIP1, Y_RNA, ICAM2, PPP2R1B, BASP1, DDX1, TGFB2, TOMM7, SRPK1, ASAP3,
KRT34, PGRMC1, EFCAB14, UAP1, ISLR, DDR2, PURA, TIMP1, EIF4B, TPK1, SRP19, THSD1, FOLR1, ATP9A, LCP1, POSTN, TMEM50A, TRAM2, NUAK2, ALDOA, KHK, NAA60, PIEZO2, GNG7, VCAN,
VPS45, GRIN1, SZRD1, MT1X, UCHL1, GSS, DENR, NFKB1, P3H4, RIN3, PSMA2, PLXND1, RBL1, INSIG1, SEC13, RTL8C, CDHR1, CCND2, SEC23B, NUPR1, UNC5B, IER3, CENPU, NEK11, TMX4,
ADIRF, GPR107, LUC7L3, RNLS, UTP14C, TXLNA, MPRIP, NDUFS7, MCAT, MDH1, HERC2P9, EPHA2, NONO, RREB1, UBB, MFAP2, JAG1, CCNG1, DUSP5, HSP90AB1, UGT1A9, CSDE1, CCN2, RP5-1187M17.10, TRIM14,
JAK1, NRCAM, DKK1, SASH1, ATP5F1A, KLF4, GALE, MRPL49, AMIGO2, TERF2IP, ZMYND8, SLC6A8, OGDHL, FBLN1, TIPARP, SKAP2, KRT14, ARG2, NDUFB5, TUSC3, IGF2BP3, RNF187, PML, TRIM38, IFI27,
THBS2, GPRC5C, TRAPPC8, PLPBP, ECHS1, RRAS2, PRSS23, SOX9, HTR2C, HMGCL, MED28, TTC31, LDHAL6B, ETF1, TPM2, PPP1R1A, PPM1B, CPZ, SGCB, ARHGEF12, ST13, ATP1B1, DNPH1, FLOT2, BDH1,
NDUFA2, RGS4, NCOA2, RYR3, APLP1, NAV3, RASSF4, SLC7A7, CKS1B, ANXA3, BABAM2, MAL, NRIP1, SARS1, KDELR3, RAD51AP1, MAPT, MRPL3, SLC12A8, RAB29, MTF2, GJA1, ATP5F1D, MGAT1, USP2,
CD2AP, LTBP2, C1orf54, LAMA5, CYBA, TMED3, SLC38A2, AGFG1, DNM1, ADRB3, SOX4, GARS1, MRPS14, YBX3, APBA2, RAB23, CCNC, TMBIM6, TCIRG1, CPD, RABEPK, COL1A2, DSTN, KCNJ16, MRGBP,
PCSK5, MRPS12, ACTC1, UQCRFS1, BAMBI, TMCO6, TSPAN6, RNASET2, SEPTIN11, CNDP2, INHBA, C1R, EGFR, CYREN, PTPN1, SASH3, DZIP1, PLOD3, AP1M2, ATP5F1B, CAST, DAB2, MGMT, COL4A5, SLC7A6,
ATP5MC3, HGS, ENTPD1, EHD1, PLAAT3, LPAR6, TCIM, LOX, LYPLA1, FLII, ARMCX6, LRP1, RCN2, GDI2, NDUFV2, PDE8A, CBLB, P3H2, GALNT10, UGT2B28, LIMA1, NDST1, FDX1, ID4, HNRNPH3,
WSB1, OLFML3, TSPAN13, TGFBRAP1, BSG, USP25, ATP5MJ, C6orf62, TFPI, TP53BP2, VEGFC, DNASE2, STS, IL13RA1, ACVR2A, ARHGDIA, FOXC1, POP5, RP11-209A2.1, PYCR1, HIGD2A, FTSJ1, CXCL1, AK4P3, UBE2I,
MLYCD, SH3BP4, KCNK1, PRRC2C, USP11, INA, GABARAPL1, FAS, AHR, ZWILCH, BCAS2, KRT19, PSIP1, ADCY7, LAMA2, HMGA2, CARS1, SPTAN1, CHAC1, PARP12, PLEK, MYO1B, XPNPEP1, CRTAP, CYLD,
ZNHIT6, CD248, MFN2, THSD4, NFYB, F11R, NKIRAS2, MRPL40, SUCLG2, TRAPPC3, SHMT2, PDZK1, DENND2A, PSMB2, SIM2, DDAH1, CLDN3, RASL11B, TRIB1, COX6B1, MAST4, CLIC4, PRKCSH, IGFBP2, RFTN1,
B4GALT5, RNH1, CUEDC2, MARCHF5, NID1, MTDH, B3GALT2, ERH, EFCAB13, COX5B, PLK2, TBL1X, CSPG4, CSTF2, EPS8L2, ACTG1, NPC1, TPGS2, AP1G2, TMED5, CFD, DAPK1, PPAT, POLR2E, CYB5R3,
MICB, RCAN1, FAM13A, EIF4EBP2, POGK, SPTLC2, S1PR5, H2AZ1, CCL2, CDC25B, FAM162A, TBC1D19, IQGAP1, RAP1GAP, ZBED2, PTPN11, NCAPG, RRBP1, AC133561.1, ACTR8, CEMIP, CHPT1, LMNA, LIF, SDC3,
PALLD, VWA5A, ATP6V1F, ABR, GLT8D1, NID2, DKK3, RGPD2, GMPPA, PSMC2, STT3A, EIF3A, COL8A1, UGDH, GGT1, PLCB4, BAG5, NNMT, PMS2P9, CTDSP2, AKAP13, MINPP1, ICA1, C4B, HAX1,
LASP1, MAD1L1, SLC12A7, NPR3, TANC2, M6PR, PPP2R5C, STK24, FBLN2, OLA1, ZFP36L1, AC024270.1, PPP1R12A, RANBP9, OXSM, AREL1, FTLP3, PROM1, RAB5IF, RALGPS1, GGCX, ANXA5, TNFSF13, UBAP2, NFKBIA,
TLR2, CCN3, DPH2, HAS1, ISOC1, SNORA64, SLC16A7, EMILIN1, KBTBD11, PKD1P1, SELENOP, KPNA1, MORC4, ENO1, PCK2, KRTAP1-1, CSE1L, PVR, CASP6, MXRA8, SUPT4H1, DDR1, ANXA2, SUMO3, SMAD3,
CLIP1, PEX6, FAM13B, HNRNPC, ATP2B4, PHF14, TFPI2, UGCG, LARS2, FERMT2, CLDN4, WNT7B, TSLIG2, STIP1, ATP6V0E2, TCF7L2, NBPF3, CD44, CD99, DGLUCY, SGPP1, JUND, CSTA, FRMD4B, FGFR3,
LAPTM4B, ADGRE5, TLE4, PODXL, ITGA7, HADH, MSRB1, PRKD1, SLIT2, FILIP1L, STK38L, OSMR, PPP1CA, Z82188.1, TNFRSF21, ROCK2, OCEL1, SERPINB2, EHD4, SMC4, HDAC11, SQOR, NIPSNAP1, SNORA20, CLN5,
SDR39U1, PHB2, TANK, LPAR1, TNFSF10, RUFY3, IL6ST, CYP1B1, MOAP1, MCFD2, BACE1, COL6A1, APP, NRAS, MIPEP, PARVA, PCCB, METRN, CD81, PXDC1, TJP1, C1QBP, PEX11B, GUCY1B1, DHRS7,
CCND1, KL, SLC13A3, PIEZO1, PTGDS, PRRX2, KCNE4, CALU, PTPN6, CDCP1, YBX1, SART3, AC026703.1, LCMT1, QARS, TEX261, PSME2, SPP1, SLC4A4, GSTK1, MUC5AC, CTSS, NAMPTP1, EPRS1, PRMT1,
OAZ3, EIF4G2, MEIS2, LHFPL6, ENPEP, PRDX2, AC009237.1, SLCO4A1, PMP22, AKIRIN1, SEH1L, USP1, PDHX, SLC23A3, RAB38, MAP1B, WASF3, STAMBP, SPOP, CFI, PDAP1, MAP4K4, ECHDC3, NAT8, WDR77,
PDE4DIP, ANKMY2, LARP7, HADHA, DCHS1, ACADVL, RETSAT, GPR161, KCND3, RP11-512M8.5, KRT8, ADD3, RBPMS, TSPAN12, ATP1A1, UQCR10, DIXDC1, IP6K2, TSEN34, FNBP1, DNAAF4, PTX3, ITGA6, CALD1, DIPK1A,
PCDHGC5, DUSP7, NOTCH3, CDKN1C, CA2, PRKCZ, IGFBP3, MTAP, RECK, ESRRA, RBBP6, SERPINE2, NAGA, GAS1, GNG11, PTPN3, HOXB6, ABCF2, ELOVL1, IGF1R, PTTG1IP, EIF3D, ADGRL2, PISD, DNAJC2,
EIF2S3, RAB3GAP1, ARPP19, NEK7, PDGFRA, ITSN1, CRLF1, PACSIN2, FN1, STOM, PGBD5, ATP2B1, NDN, MRPL33, NR1D1, NPAS2, MARCKS, STXBP2, SRD5A1, CHST3, TBC1D9, SEC24D, UGT8, TAGLN3, ZYX,
DNAJC9, NT5E, IK, HRH1, KLF9, PSMB4, S100PBP, ZSCAN18, CCT4, FKBP14, EPHB2, RPS6KA2, RBFOX2, PTPRM, NTSR2, ZMIZ2, PCBD1, NCBP2, DAPK3, DOCK10, SRGN, SDC2, TRMU, RABGAP1L, HSPG2,
SPTBN1, IPO5, C3, MT1E, SLC37A4, SRM, SINHCAF, LSP1, TMF1, AXL, FAM111A, GALNT11, ACY1, COL6A3, PRDX6, JPT2, GALNT7, NUAK1, CPM, ZNF668, REPS2, OS9, MR1, SRSF3, PLPP1,
NPAS1, MNX1, NUDT3, GAPVD1, LY96, UBE2L6, MICAL2, PTGER2, COX4I1, LRRC40, PLOD1, DSG2, PDHA1, LAMB3, COPZ2, SLC1A5, TP53TG1, HSPB8, TSC1, COL4A2, CDC14B, PDZK1IP1, PMAIP1, SDHA, CISD1,
SLC6A6, RP11-231C14.4, RIPK4, TMEM43, SLC2A3, ILK, CHPF, SEC63, PRKCI, U2AF1, LTBP1, SDAD1, KCNMA1, C1S, GCNT3, ELL2, QPRT, MAST2, MT1G, BAZ1A, ACTN1, CARHSP1, HSPA13, PREB, GPX1P1,
SLC25A6, DDAH2, SSBP2, DUSP3, ARHGEF40, CRYBB2P1, RCN3, BEX3, NDRG4, ATP5IF1, SOS1, TTC1, COMT, FKBP4, SLC25A5, ADGRG1, ERMP1, SLC35H1, FSTL1, PDGFRB, CYRIA, EFHD2, PLA2G5, ZNF264, DDX27,
DHX9, SLC3A1, PRPF6, RAP2C, PSMD1, UBE2H, NDUFS3, ATP2A2, CAP2, ELF1, FNTA, SMPDL3A, RP11-428C6.1, AKR1B1, NAP1L1, HAPLN1, AC087465.1, MRPL35, LIPG, LMOD1, SLC8A1, ATP13A3, WBP4, PPP1R9A, TRAM1,
TAP1, B4GALT4, MT2A, IL32, FBLN5, COL5A2, TMSB15B, HSP90B1, SOWAHC, HOXD1, TOB1, AUTS2, RBBP8, SLC25A46, H3-3B, HIP1R, CAMSAP1, NLRP1, HSPB1, MMP19, LTBP3, FADD, SPR, RABGAP1, ALDH1A1,
PLEK2, TAPBP, GAS6, CEP164, ABCA2, AKAP1, CNPY2, RAB11A, ICMT, PIGB, FASTKD1, TARBP1, GOLPH3, BEAN1, CLTB, PENK, CTB-36O1.6, AASDHPPT, AMOTL2, ATP8B2, ZFP36L2, RGS20, COMP, ALDH18A1, MRPS27,
NPEPPS, FKBP5, IFITM3, CDK2AP2, FXYD6, GPRC5A, SDC4, CSNK2A1, CDC42EP1, ABTB2, PCOLCE, TACSTD2, TSC22D3, FAH, GLUL, RPS16, LRRFIP1, SECISBP2L, NEDD4L, EIF2S2, KIF25-AS1, HEG1, COX7A1, IGF2, PDE1C,
TTC3, DNAJB4, DPP3, PTPN12, HSP90AA1, CRABP2, PPP2CB, XAF1, EZR, CX3CL1, MCM3AP, SERPINH1, MTCL1, COL1A1, TES, PPME1, MT1H, ANXA4, PPP3CB, ARMCX2, CTSH, TM4SF1, EMX2, RUNX1, TOR1B,
TCF3, NDUFB4, MAD2L1BP, PSME1, TTC19, GABBR1, CCT3, ACSL1, KLHL21, KCNS1, ABHD2, C11orf24, KPNA2, STX3, PCMTD2, WDR7, IPO7, NUCB2, VDAC2, ATF5, HARS2, KCTD12, MFAP5, ENPP1, NREP,
TMEM47, HSPA1B, PRKCQ, FZD7, TTLL1, ATP4B, TNFRSF10B, TIAM1, VAMP8, ENPP2, NOVA2, METTL3, NDUFA3, UQCRH, DTL, MTHFD2, CELSR2, CCDC51, DCTD, PRUNE1, ZCCHC24, HBEGF, MLPH, NDUFA10, RP4-726N20.2,
GGA1, BID, CTSK, ITGBL1, ARHGAP8, NUDT9, SORT1, IGFBP6, SLC67A2, THY1, PLAAT4, KLHDC2, GCH1, FLNB, SIPA1L1, MFAP4, PPP1CB, PSMC1, ABCC10, MMP7, CRELD2, PLSCR1, CAPG, FST, MRC2,
BCL2L1, SUCLG1, ARL4C, HDAC9, ZFPM2, EIF3K, DNAJC12, CRYL1, CDK13, TAGLN, PXDN, LY6E, CYFIP2, PTPRF, GPHN, KLF2, TNC, LEPROT, GSN, PGM1, GSTM1, SHTN1, VAT1, ATP1B3, TRIM16L,
TRPV2, MMD, HAVCR1, PHF3, SNORD35A, EGLN1, MAX, FXR1, FUCA1, PROCR, ID2, TENM4, DEPTOR, CDH6, CD302, COL4A3, PDE4B, FHL1, SNAI2, MGAT4B, APEH, PPIC, LAMA4, SIX1, MARCHF7,
TFB1M, WHR1B, ATF4, PRDM14, CAP1, PDLIM4, MEST, CTAGE8, NDUFS2, SLC39A8, MAOA, CIB1, PFKFB3, RHOQ, FGF7, WARS1, HOXA1, MID1, CDC42EP3, CAMK2G, COL5A1, COL8A2, CYFIP1, PRSS8, PDLIM5,
MT1F, CDK19, CAT, EHHADH, PDE10A, AIPL1, PTGES, AGL, WWC1, VGLL3, HPD, IFI16, RBM12, RBM47, BRINP1, CLTA, PPIF, CLEC11A, COQ9, DDX21, SMPD1, WSCD1, RPN1, KIF3C, DDX18,
GNG5, FBXL7, RP11-277L2.2, TP53I11, CISH, PSMB10, G3BP2, DLST, MELK, GLS, MRPS28, CDH11, NNT, RBM5, AUH, GRB14, CDV3, LARP4B, SLC1A4, ATP5PB, SDC1, CXCL8, RRM1, XPC, MAP1A,
DCTPP1, RAD21, AGRN, MRPL4, LRRC8D, LRPPRC, CD40, SPSB1, MAN2A1, SPARC, LDHB, PLXNA1, SGPL1, LHFPL2, GTPBP2, SERPINA1, ESRRG, GOLGA8B, PLS3, BAG3, PLS1, PDGFB, MLF1, JPT1, PLPP3,
HNRNPF, SLC41A3, ACTA2, COL3A1, MGST2, LYPLA2, SERPINB7, GLULP4, NTRK2, STAG1, B4GALT1, ABAT, AKR1C3, IFT20, SHROOM2, ALPI, PRRX1, AFF1, PKM, GLUD1, INS-IGF2, PGM3, EPCAM, ENC1, HK2,
PICALM, CRYZ, SLC22A5, EHBP1, AKR7A2, UBE2D2, SMC3, C1orf50, NOTCH2, COPG1, PEX19, SEL1L3, SLC35D2, SLC25A22, RACK1, GTF2I, LRBA, MIR1825, AC010859.1, CLCN3, ZBTB20, PAX8, MXRA5, ATP5MC1, ISYNA1,
TGOLN2, FH, TPR, RALB, DACT1, RHOF, SLC2A9, RNF128, CFB, WWTR1, GUCY1A1, MBNL1, TARS1, FAP, TOR1AIP1, RNASE4, ATG4B, ACSM3, ELF3, PHTF2, SULF1, GALNT6, CERS2, TNIP1, SAT1,
QSOX1, CEBPG, SOD2, DCBLD2, RP1-170O19.21, FEZ1, PPFIA1, ITGB6, AP2B1, NFASC, FKBP1B, TMEM87A, TKT, MRPL16, CD47, MAFB, SERPINA5, LA16C-60G3.8, CRIP2, DYRK1A, ENG, TOM1L1, HSDL2, CSRP1, IL6,
PSMB8, PRRC2B, ZNF91, BLTP2, KDM5B, GNPTAB, KCTD14, DLG1, PPA2, TNPO1, ERAP1, ABCC4, PPP1R3C, CENPI, CSF2, SORD, KCNJ15, DLEU1, NCOA4, TEAD3, CALHM2, RFXANK, SOCS5, LAMC1, PTPRD,
FXYD2, TUBA1A, COMMD4, TJP2, SNED1, ZNF185, KPNA3, GPN1, JADE1, SYNGR2, PLEC, ZNF24, PAN2, NR2F2, GLDC, OPN3, COPA, PAPSS1, TNFRSF11B, SHISAL1, EIF3C, WDR41, DCN, NQO1, PHACTR2,
EHBP1L1, CAPRIN1, SRP72, FZD5, CALM1, GLIPR1, KRT16, BCL2, HDAC1, CHI3L1, FMR1, ADORA2B, IL1R1, FBXO7, RAB6B, MPC2, CTD-2514K5.2, NIT1, VDR, RBCK1, MAP2K3, NDEL1, PLEKHA5, SLC7A11, GPC1,
MALT1, COX7C, GJB3, NFAT5, CAAP1, L1CAM, EFEMP2, RAF1, GSTP1, CAVIN3, BICC1, PIK3CB, IARS1, AK2, GLB1, PPARD, CHIC2, CYB5A, KLC1, TSPO, ACAN, RP4-595K12.1, FABP5P11, DECR1, ASNS,
TNFAIP1, NUP107, TRAF5, PTPRG, PAICS, APOE, FXN, MACROH2A1, GPER1, PFDN1, ELN, SFRP4, PRMT5, GLUD2, FGF5, SIDT2, UROD, CYC1, SLC35F2, ATP5F1C, SATB2, ATF3, ADAM12, BDKRB2, FGB,
BGN, STK32B, TSR3, GNPDA1, KXD1, BEX4, MOK, VDAC1, AP2S1, PSMB3, PRMT2, TIMP3, IGFBP4, GNB1, AL109749.1, RNF5P1, PEA15, FKBP1A, SRSF2, UBAP1, ACO2, ARFGEF1, AGPAT4, SEL1L, UBE2Z,
IGF2R, NDUFAB1, RPS9, BCKDK, ARPC1B, TRHDE, PLK4, SH3BGRL3, CFLAR, ADAMTS3, MATN2, PLTP, AQP1, ARPC1A, FHOD3, RTRAF, RHOD, EIF4A3, TPM1, SRPX, DPP4, MACF1, AHI1, HSPA12A, GABARAPL3,
IDE, TMEM14B, TMEM123, FLOT1, RAD1, SNORA67, TMEM132A, EFNA1, DDIT3, ADARB1, BET1, BDH2, FRS2, SLC2A10, FARP1, FBN1, PHLDA1, TMEM51, DUSP10, MYO6, LAMB2, TMEM109, MCCC2, DHTKD1, GALNT2,
PARP4P2, LITAF, HPS1, BARD1, GREM1, TWIST1, PSAP, WNT5B, ARPC5, NHP2, SAA1, PTPN2, CORO2B, CLSTN2, C1orf116, PLCB1, USP10, RASGRP1, PDCD2, LCN2, MAP4, HNRNPA3P1, ACE, MYO9A, HRAS,
LEPR, MPC1, IRF6, PTK2, CXCL12, NDUFA6, NSF, ITGA8, METTL13, SIKE1, NUCKS1, COX5A, KDELR2, CMKLR2, RPL14, SYNE1, FZD1, NEFL, AKAP12, TF, PKIA, SSR1, NECAP2, UGT1A1, BHMT,
IGSF3, LAMB1, TRIM36, RPS6KA1, CTSC, NRIP3, YWHAZ, SYNE2, CRTC3, ABLIM1, NHERF1, PER2, ALDH6A1, LPCAT1, IFT46, MT1P3, GCSH, NTM, HTRA1, TPD52, FOSL1, JCAD, NDUFA8, NOL7, ARVCF

Signature: Kidney_Sallustio10_2134genes_CompleteListAnalysis
Supplemental Table 2. Complete list of the analyzed genes branched for cluster. Six gene clusters have been identified on the basis of differential gene expression. Clusters A and E discriminate MSCs from the renal cell lines; Clusters F and B discriminate ARPCs when compared to the MSCs and RPTECs; Clusters C and D distinguish the GARPCs  TARPCs and MSCs from RPTECs.
